Set: CDK19
Species: Homo sapiens
Database: Harmonizome dataset KEA Substrates of Kinases
Description: cyclin-dependent kinase 19. This gene encodes a protein that is one of the components of the Mediator co-activator complex. The Mediator complex is a multi-protein complex required for transcriptional activation by DNA binding transcription factors of genes transcribed by RNA polymerase II. The protein encoded by this gene is similar to cyclin-dependent kinase 8 which can also be a component of the Mediator complex. Alternative splicing results in multiple transcript variants encoding distinct isoforms. [provided by RefSeq, Jul 2014] (NCBI Entrez Gene Database, 23097)
Link: http://www.ncbi.nlm.nih.gov/gene/23097
Set type: kinase
Association: substrate-kinase associations from low-throughput or high-throughput phosphoproteomics data
Measurement: association by data aggregation

Genes (3):
- EIF3F (eukaryotic translation initiation factor 3 subunit F)
- PAK1 (p21 (RAC1) activated kinase 1)
- TH (tyrosine hydroxylase)
